Organism: Homo sapiens
Source: Harmonizome dataset GeneSigDB Published Gene Signatures
Set type: PubMedID
Association: gene-PubMedID associations by PubMedID of publication reporting gene signature
Measurement: association by data aggregation

Genes (133):
- ACTC1 (actin alpha cardiac muscle 1)
- ACVR2A (activin A receptor type 2A)
- ADAMTS2 (ADAM metallopeptidase with thrombospondin type 1 motif 2)
- ADCY9 (adenylate cyclase 9)
- AMPH (amphiphysin)
- ARHGEF17 (Rho guanine nucleotide exchange factor 17)
- BDKRB2 (bradykinin receptor B2)
- BHLHE40 (basic helix-loop-helix family member e40)
- C1R (complement C1r)
- C1S (complement C1s)
- CADM1 (cell adhesion molecule 1)
- CALD1 (caldesmon 1)
- CBLB (Cbl proto-oncogene B)
- CCN2 (cellular communication network factor 2)
- CCND2 (cyclin D2)
- CDK14 (cyclin dependent kinase 14)
- CNN1 (calponin 1)
- COL15A1 (collagen type XV alpha 1 chain)
- COL16A1 (collagen type XVI alpha 1 chain)
- COL8A1 (collagen type VIII alpha 1 chain)
- CPE (carboxypeptidase E)
- CRABP2 (cellular retinoic acid binding protein 2)
- CUX1 (cut like homeobox 1)
- CXCL12 (C-X-C motif chemokine ligand 12)
- DAB2 (DAB adaptor protein 2)
- DOK1 (docking protein 1)
- DOK5 (docking protein 5)
- EDNRA (endothelin receptor type A)
- EFEMP1 (EGF-like fibulin extracellular matrix protein 1)
- EFNB2 (ephrin B2)
- EFS (embryonal Fyn-associated substrate)
- ELN (elastin)
- ENPP2 (ectonucleotide pyrophosphatase/phosphodiesterase 2)
- F2RL1 (F2R like trypsin receptor 1)
- FARP1 (FERM, ARH/RhoGEF and pleckstrin domain protein 1)
- FAS (Fas cell surface death receptor)
- FAT1 (FAT atypical cadherin 1)
- FBLN1 (fibulin 1)
- FBN1 (fibrillin 1)
- FGF2 (fibroblast growth factor 2)
- FGF5 (fibroblast growth factor 5)
- FGF7 (fibroblast growth factor 7)
- FLG (filaggrin)
- FMOD (fibromodulin)
- FN1 (fibronectin 1)
- FOXD1 (forkhead box D1)
- FZD1 (frizzled class receptor 1)
- FZD7 (frizzled class receptor 7)
- GABBR2 (gamma-aminobutyric acid type B receptor subunit 2)
- GAS1 (growth arrest specific 1)
- GAS6 (growth arrest specific 6)
- GREM1 (gremlin 1, DAN family BMP antagonist)
- HAPLN1 (hyaluronan and proteoglycan link protein 1)
- HAS2 (hyaluronan synthase 2)
- HBEGF (heparin binding EGF like growth factor)
- HCK (HCK proto-oncogene, Src family tyrosine kinase)
- HSPB1 (heat shock protein family B (small) member 1)
- HSPG2 (heparan sulfate proteoglycan 2)
- IGFBP3 (insulin like growth factor binding protein 3)
- IGFBP4 (insulin like growth factor binding protein 4)
- IGFBP5 (insulin like growth factor binding protein 5)
- IGFBP7 (insulin like growth factor binding protein 7)
- IL1R1 (interleukin 1 receptor type 1)
- INHBB (inhibin subunit beta B)
- ISLR (immunoglobulin superfamily containing leucine rich repeat)
- LAMA2 (laminin subunit alpha 2)
- LAMA4 (laminin subunit alpha 4)
- LDB2 (LIM domain binding 2)
- LITAF (lipopolysaccharide induced TNF factor)
- LMOD1 (leiomodin 1)
- LTBP1 (latent transforming growth factor beta binding protein 1)
- LTBP2 (latent transforming growth factor beta binding protein 2)
- LUM (lumican)
- MAP1A (microtubule associated protein 1A)
- MAP1B (microtubule associated protein 1B)
- MDK (midkine)
- MFAP4 (microfibril associated protein 4)
- MFAP5 (microfibril associated protein 5)
- MFGE8 (milk fat globule EGF and factor V/VIII domain containing)
- MRAS (muscle RAS oncogene homolog)
- MXRA5 (matrix remodeling associated 5)
- MYO1D (myosin ID)
- NEK7 (NIMA related kinase 7)
- NOTCH3 (notch receptor 3)
- NRG1 (neuregulin 1)
- NTF3 (neurotrophin 3)
- OPCML (opioid binding protein/cell adhesion molecule like)
- PALLD (palladin, cytoskeletal associated protein)
- PDE4B (phosphodiesterase 4B)
- PENK (proenkephalin)
- PLXNA2 (plexin A2)
- PLXND1 (plexin D1)
- PRKD1 (protein kinase D1)
- PRKG1 (protein kinase cGMP-dependent 1)
- PTGER2 (prostaglandin E receptor 2)
- PTGS2 (prostaglandin-endoperoxide synthase 2)
- PTN (pleiotrophin)
- PTPRN (protein tyrosine phosphatase receptor type N)
- QKI (QKI, KH domain containing RNA binding)
- RAB3B (RAB3B, member RAS oncogene family)
- RAC2 (Rac family small GTPase 2)
- RALA (RAS like proto-oncogene A)
- RECK (reversion inducing cysteine rich protein with kazal motifs)
- RHOB (ras homolog family member B)
- RND3 (Rho family GTPase 3)
- ROR1 (ROR family WNT receptor 1)
- SEMA3C (semaphorin 3C)
- SEMA7A (semaphorin 7A (JohnMiltonHagen blood group))
- SERPING1 (serpin family G member 1)
- SFRP1 (secreted frizzled related protein 1)
- SGCD (sarcoglycan delta)
- SNRNP48 (small nuclear ribonucleoprotein U11/U12 subunit 48)
- SPP1 (secreted phosphoprotein 1)
- STAT1 (signal transducer and activator of transcription 1)
- SULF1 (sulfatase 1)
- TCF21 (transcription factor 21)
- TCF7 (transcription factor 7)
- TES (testin LIM domain protein)
- TESK1 (testis associated actin remodelling kinase 1)
- TFPI2 (tissue factor pathway inhibitor 2)
- TGFBR1 (transforming growth factor beta receptor 1)
- THBS1 (thrombospondin 1)
- TIMP1 (TIMP metallopeptidase inhibitor 1)
- TNFAIP3 (TNF alpha induced protein 3)
- TOB1 (transducer of ERBB2, 1)
- TPM1 (tropomyosin 1)
- TRIB2 (tribbles pseudokinase 2)
- TRO (trophinin)
- TSPAN2 (tetraspanin 2)
- VCAN (versican)
- WASF3 (WASP family member 3)
- WNT2 (Wnt family member 2)
- WNT5A (Wnt family member 5A)

Gene list: 14749371-Table2
Study: PMID:14749371
Link: http://genesigdb.org/genesigdb/signaturedetail.jsp?signatureId=14749371-Table2
